CITED4 (Cbp/p300 interacting transactivator with ED-rich tail 4)
Homo sapiens, RegNetwork

Targets (4):
EP300 TFAP2A TFAP2B TFAP2C
